Organism: Homo sapiens
Source: Harmonizome dataset Pathway Commons Protein-Protein Interactions
Set type: interacting protein
Association: protein-protein associations from low-throughput or high-throughput protein-protein interaction data
Measurement: association by data aggregation

Genes (35):
- LRRK1 (leucine rich repeat kinase 1)
- LRRK2 (leucine rich repeat kinase 2)
- SEMA3B (semaphorin 3B)
- MAP2K6 (mitogen-activated protein kinase kinase 6)
- STMN4 (stathmin 4)
- CDK1 (cyclin dependent kinase 1)
- HSP90AA1 (heat shock protein 90 alpha family class A member 1)
- RAC1 (Rac family small GTPase 1)
- HSP90AB1 (heat shock protein 90 alpha family class B member 1)
- AR (androgen receptor)
- TPD52L1 (TPD52 like 1)
- ACTC1 (actin alpha cardiac muscle 1)
- NEK6 (NIMA related kinase 6)
- ACTG1 (actin gamma 1)
- RAC2 (Rac family small GTPase 2)
- SNX2 (sorting nexin 2)
- ACTA2 (actin alpha 2, smooth muscle)
- PACSIN1 (protein kinase C and casein kinase substrate in neurons 1)
- LNX1 (ligand of numb-protein X 1)
- CDC42 (cell division cycle 42)
- APP (amyloid beta precursor protein)
- AKT1 (AKT serine/threonine kinase 1)
- ACTG2 (actin gamma 2, smooth muscle)
- ACTBL2 (actin beta like 2)
- MDM2 (MDM2 proto-oncogene)
- ACTB (actin beta)
- STMN1 (stathmin 1)
- YWHAQ (tyrosine 3-monooxygenase/tryptophan 5-monooxygenase activation protein theta)
- ROCK1 (Rho associated coiled-coil containing protein kinase 1)
- RHOU (ras homolog family member U)
- ACTA1 (actin alpha 1, skeletal muscle)
- LIMK1 (LIM domain kinase 1)
- ESR1 (estrogen receptor 1)
- MAPK14 (mitogen-activated protein kinase 14)
- PKM (pyruvate kinase M1/2)

Set: PAK6
p21 protein (Cdc42/Rac)-activated kinase 6. This gene encodes a member of a family of p21-stimulated serine/threonine protein kinases, which contain an amino-terminal Cdc42/Rac interactive binding (CRIB) domain and a carboxyl-terminal kinase domain. These kinases function in a number of cellular processes, including cytoskeleton rearrangement, apoptosis, and the mitogen-activated protein (MAP) kinase signaling pathway. The protein encoded by this gene interacts with androgen receptor (AR) and translocates to the nucleus, where it is involved in transcriptional regulation. Changes in expression of this gene have been linked to prostate cancer. Alternative splicing results in multiple transcript variants. [provided by RefSeq, Mar 2013] (NCBI Entrez Gene Database, 56924)
Link: http://www.ncbi.nlm.nih.gov/gene/56924
